Organism: Homo sapiens
Source: Probes & Drugs

Targets (13):
- L3MBTL1 (L3MBTL histone methyl-lysine binding protein 1): biochemical pActivity 4.65
- ALOX15 (arachidonate 15-lipoxygenase): biochemical pActivity 4.4
- APEX1 (apurinic/apyrimidinic endodeoxyribonuclease 1): biochemical pActivity 5.35
- AMPC: biochemical pActivity 4.0
- TGR: biochemical pActivity 4.35
- HSD17B10 (hydroxysteroid 17-beta dehydrogenase 10): biochemical pActivity 4.5
- MEN1 (menin 1): biochemical pActivity 4.85
- KDM4E (lysine demethylase 4E): biochemical pActivity 4.85
- RECQL (RecQ like helicase): biochemical pActivity 4.55
- TDP1 (tyrosyl-DNA phosphodiesterase 1): biochemical pActivity 5.5
- MAPT (microtubule associated protein tau): biochemical pActivity 4.55
- KMT2A (lysine methyltransferase 2A): biochemical pActivity 4.85
- POLB (DNA polymerase beta): biochemical pActivity 4.55

Compound: CL-421423
